Organism: Mus musculus
Source: Enrichr library MGI Mammalian Phenotype 2017
Set type: genes associated with a phenotype

Genes (12):
Cdk5rap2 Polg Dsg3 Lyst Zmpste24 Sharpin Crh Zdhhc21 Efemp1 Sfn Ndufs4 Irf2

Gene set: MP:0005114 premature hair loss
